# congenital hypothyroidism

Organism: Homo sapiens
Source: DISEASES (Jensen lab), knowledge channel; confidence from 1 to 5

A hypothyroidism that is present at birth.

Genes annotated directly (1):
- SLC26A4 (solute carrier family 26 member 4): confidence 5, MedlinePlus

Genes annotated directly: confidence 5, MedlinePlus | confidence 4, UniProtKB-KW (12):
NKX2-5, TPO, TSHR, THRA, IYD, PAX8, TSHB, DUOX2, TRHR, TG, DUOXA2, SLC5A5

Genes annotated directly: confidence 4, UniProtKB-KW (7):
FOXE1 GLIS3 IGSF1 IRS4 KMT2D NKX2-1 TBL1X

Further genes annotated to more specific terms (2):
- EZH2 (enhancer of zeste 2 polycomb repressive complex 2 subunit)
- KAT6B (lysine acetyltransferase 6B)

Identifier: DOID:0050328
Synonyms: congenital myxedema; Cretinism; Endemic Cretinism; Fetal Iodine Deficiency Disorder
Parent terms: is a physical disorder; is a hypothyroidism; is a Dwarfism; is a Endocrine Bone Diseases
Child terms with annotated genes: Ohdo syndrome, SBBYS variant (1); familial thyroid dyshormonogenesis (1); Weaver syndrome (1)
